# STING-associated vasculopathy with onset in infancy

Organism: Xenopus laevis
Source: Alliance of Genome Resources disease annotations
Evidence codes: IEA electronic annotation

An autoimmune disease of the cardiovascular system characterized by onset in infancy of autoinflammatory vasculopathy causing severe skin lesions, particularly affecting the face, ears, nose, and digits, and resulting in ulceration, eschar formation, necrosis, and, in some cases, amputation that has material basis in heterozygous gain of function mutation in the TMEM173 gene on chromosome 5q31.

Associated genes (1):
- sting1.S (stimulator of interferon response cGAMP interactor 1 S homeolog): implicated via orthology, IEA based on STING1 (Hsa)

Identifier: DOID:0111457
Synonyms: SAVI; STING-associated vasculopathy, infantile-onset
Parent terms: is a autosomal dominant disease; is a autoimmune disease of cardiovascular system; is a vascular disease; is a Hereditary Autoinflammatory Diseases
